H1R.appp
Caenorhabditis elegans, Alliance of Genome Resources curated wild-type expression

Postembryonic seam hypodermal cells, make alae; of pedigree H1R.appp.

Identifier: WBbt:0004772
Parent terms: is a se seam cell

Genes expressed here (1):
- lon-3 (Cuticle collagen lon-3): (Nematoda Life Stage, in situ reporter) PMID:12019225
